Relations of Homo sapiens FBXO11 in curated interaction databases, through Pathway Commons

FBXO11 interacts with AATK (IntAct/BioGRID) [PMID 35384245]; ADAMTS1 (BioGRID) [PMID 33961781]; AIP (BioGRID) [PMID 31042473]; AP3S1 (IntAct/BioGRID) [PMID 28514442, 33961781]; ARIH1 (BioGRID) [PMID 27565346]; AURKAIP1 (IntAct/BioGRID) [PMID 28514442, 33961781]; BAHD1 (BioGRID) [PMID 33156908]; BCAN (BioGRID) [PMID 26186194]; BCL6 (IntAct/DIP/BioGRID) [PMID 22113614, 31042473, 31743519]; BMI1 (IntAct) [PMID 34316702]; BMP2 (BioGRID) [PMID 33961781]; C1QTNF1 (BioGRID) [PMID 33961781]; C1orf115 (BioGRID) [PMID 33961781]; CCDC107 (IntAct/BioGRID) [PMID 28514442, 33961781]; CCDC140 (BioGRID) [PMID 33961781]; CDC25A (BioGRID) [PMID 35582896]; CDK13 (IntAct/BioGRID) [PMID 26186194, 28514442, 33961781]; CFTR (IntAct) [PMID 35156780]; CIITA (BioGRID) [PMID 36179686]; COPS2 (BioGRID) [PMID 33961781]; COPS5 (IntAct/BioGRID) [PMID 19615732, 21145461]; COPS6 (IntAct/BioGRID) [PMID 19615732, 21145461]; COPS7B (BioGRID) [PMID 33961781]; COPS8 (BioGRID) [PMID 33961781]; CTBP1 (IntAct/BioGRID) [PMID 26186194, 28514442, 31365872, 33961781].
FBXO11 interacts with CUL1 (IntAct/DIP/BioGRID/HPRD) [PMID 17098746, 21145461, 22113614, 23319600, 29103612, 33961781]; CUL4B (IntAct) [PMID 21145461]; DEFA6 (IntAct/BioGRID) [PMID 28514442, 33961781]; DISC1 (IntAct) [PMID 31413325]; DSCR9 (IntAct) [PMID 35914814]; DTL (BioGRID) [PMID 23478441, 25154416]; DUSP5 (BioGRID) [PMID 27432908]; DUSP8 (BioGRID) [PMID 27432908]; EDN3 (BioGRID) [PMID 33961781]; EED (BioGRID) [PMID 24457600]; EFHD1 (IntAct) [PMID 17353931]; EIF4EBP1 (BioGRID) [PMID 33961781]; ELAVL1 (BioGRID) [PMID 19322201]; ERN1 (BioGRID) [PMID 25225294]; ESR1 (IntAct/BioGRID) [PMID 31527615]; FAM168A (BioGRID) [PMID 33961781]; FMR1 (IntAct) [PMID 31413325]; FOSL1 (BioGRID) [PMID 33961781]; FOSL2 (IntAct/BioGRID) [PMID 26186194, 28514442, 33961781]; FOXJ1 (IntAct/BioGRID) [PMID 25609649, 28514442, 33961781]; GADD45GIP1 (BioGRID) [PMID 33961781]; GAPVD1 (BioGRID) [PMID 33961781]; GDI1 (IntAct) [PMID 17353931]; GXYLT1 (IntAct) [PMID 17353931]; H4C1 (BioGRID) [PMID 30804502].
FBXO11 interacts with H4C11 (BioGRID) [PMID 30804502]; H4C12 (BioGRID) [PMID 30804502]; H4C13 (BioGRID) [PMID 30804502]; H4C14 (BioGRID) [PMID 30804502]; H4C15 (BioGRID) [PMID 30804502]; H4C16 (BioGRID) [PMID 30804502]; H4C2 (BioGRID) [PMID 30804502]; H4C3 (BioGRID) [PMID 30804502]; H4C4 (BioGRID) [PMID 30804502]; H4C5 (BioGRID) [PMID 30804502]; H4C6 (BioGRID) [PMID 30804502]; H4C8 (BioGRID) [PMID 30804502]; H4C9 (BioGRID) [PMID 30804502]; HDAC6 (BioGRID) [PMID 21090589]; HSPB6 (IntAct/BioGRID) [PMID 26186194, 28514442, 33961781]; HSPE1 (IntAct) [PMID 17353931]; IKZF5 (IntAct/BioGRID) [PMID 28514442, 33961781]; JUN (IntAct) [PMID 25609649]; JUNB (BioGRID) [PMID 33961781]; KCNA2 (BioGRID) [PMID 33961781]; KHDRBS2 (BioGRID) [PMID 33961781]; KIF2C (BioGRID) [PMID 33961781]; KIRREL2 (IntAct/BioGRID) [PMID 26186194, 28514442, 33961781]; LAG3 (BioGRID) [PMID 33961781]; LBHD1 (IntAct/BioGRID) [PMID 28514442, 33961781].
FBXO11 interacts with LNX1 (BioGRID) [PMID 29121065]; LONP1 (BioGRID) [PMID 33961781]; LRRN2 (IntAct/BioGRID) [PMID 28514442, 33961781]; MAP7 (BioGRID) [PMID 33961781]; MARCHF5 (BioGRID) [PMID 34964862]; MBL2 (BioGRID) [PMID 33961781]; MIF (IntAct) [PMID 17353931]; MMADHC (BioGRID) [PMID 33961781]; MRFAP1L1 (BioGRID) [PMID 33961781]; MYLK2 (IntAct/BioGRID) [PMID 26186194, 28514442, 32707033, 33961781]; MZF1 (BioGRID) [PMID 33961781]; NAE1 (IntAct) [PMID 17098746]; NANOG (BioGRID) [PMID 26687479]; NDRG2 (BioGRID) [PMID 33099085]; NECAP2 (BioGRID) [PMID 26186194]; NEDD8 (IntAct) [PMID 17098746]; NPTXR (BioGRID) [PMID 33961781]; PCBP1 (BioGRID) [PMID 27684187]; PDE3A (BioGRID) [PMID 33961781]; PLAC9 (BioGRID) [PMID 33961781]; PRDM5 (IntAct/BioGRID) [PMID 28514442, 33961781]; PRPF3 (IntAct/BioGRID) [PMID 28514442, 33961781]; PSMA6 (IntAct) [PMID 17353931]; RAF1 (BioGRID) [PMID 36244648]; RBM12 (BioGRID) [PMID 33961781].
FBXO11 interacts with RBX1 (IntAct/DIP/BioGRID/HPRD) [PMID 17098746, 22113614, 33504946, 33961781]; RIGI (BioGRID) [PMID 32513696]; RNF4 (BioGRID) [PMID 29180619]; SCML4 (IntAct/BioGRID) [PMID 26186194, 28514442, 33961781]; SKP1 (IntAct/DIP/BioGRID/HPRD) [PMID 17098746, 20596027, 22113614, 22632967, 23478441, 25416956 and 6 more]; SNAI1 (IntAct/BioGRID) [PMID 25203322, 33099085]; SNX18 (BioGRID) [PMID 33961781]; SNX24 (BioGRID) [PMID 33961781]; SOCS6 (IntAct/BioGRID) [PMID 26186194, 28514442, 33961781]; SPIN4 (BioGRID) [PMID 33961781]; STAC (BioGRID) [PMID 26186194]; STAT2 (IntAct/BioGRID) [PMID 28514442, 33961781]; STAU1 (IntAct/BioGRID) [PMID 28514442, 33961781]; TCP10L (IntAct/BioGRID) [PMID 28514442, 33961781]; TFG (BioGRID) [PMID 26186194]; THAP7 (IntAct/BioGRID) [PMID 26186194, 28514442, 33961781]; TKT (IntAct) [PMID 17353931]; TNFRSF10A (IntAct/BioGRID) [PMID 28514442, 33961781]; TNFRSF1A (IntAct/BioGRID) [PMID 28514442, 33961781]; TP53 (IntAct/BioGRID/HPRD) [PMID 17098746, 32807901, 35437704]; TRAF3IP3 (BioGRID) [PMID 33961781]; TRIM25 (BioGRID) [PMID 29117863]; TXN (IntAct) [PMID 17353931]; UBA3 (IntAct) [PMID 17098746]; UBE2M (IntAct) [PMID 17098746].
FBXO11 interacts with UBE2O (BioGRID) [PMID 36273042]; UBXN4 (BioGRID) [PMID 26186194]; UNK (BioGRID) [PMID 25737280]; USP16 (BioGRID) [PMID 21090589]; WWP2 (IntAct/BioGRID) [PMID 26186194, 28514442, 33961781]; ZBTB48 (IntAct/BioGRID) [PMID 28514442, 33961781]; ZFP36L2 (BioGRID) [PMID 29449217]; ZKSCAN8 (BioGRID) [PMID 33961781]; ZNF252P-AS1 (BioGRID) [PMID 33961781]; ZNF263 (IntAct/BioGRID) [PMID 28514442, 33961781]; ZNF467 (BioGRID) [PMID 33961781]; ZNF48 (BioGRID) [PMID 33961781]; ZNF692 (IntAct/BioGRID) [PMID 28514442, 33961781]; ZNF71 (IntAct/BioGRID) [PMID 28514442, 33961781]; ZNF74 (BioGRID) [PMID 33961781]; ZNF750 (BioGRID) [PMID 25228645]; ZNF785 (IntAct/BioGRID) [PMID 28514442, 33961781]; ZNRF4 (IntAct/BioGRID) [PMID 28514442, 33961781].
FBXO11 is in a complex with CUL1 (IntAct/CORUM) [PMID 14681455, 15520277, 17098746, 23478441, 34445249]; RBX1 (IntAct/CORUM) [PMID 14681455, 15520277, 17098746, 23478441, 34445249]; SKP1 (IntAct/CORUM) [PMID 14681455, 15520277, 17098746, 23478441, 34445249].